Organism: Homo sapiens
Source: KEA3, prePPI library
Content: binding partners predicted by PrePPI

Interacting proteins (381):
GAB2, FGF2, FOXP4, FGR, NFKBIL1, BMPR2, ACVR1C, FAF1, IHH, GATA5, YWHAQ, HOXA3, DCLK1, PTPN11, MAPK3, HOXB1, PKD1, CDK5, RELA, BMP7, UACA, MAP2K1, MAP3K4, ARID5B, PYGO2,
ATP7A, EGFR, GCC2, YWHAG, SMAD4, RET, MAPK9, PRKACA, KSR1, GRB10, CCNE1, JUND, MMP20, BMX, PKN3, EIF2AK3, PSMD10, EPHB2, CAMK1, JAK3, PHAF1, TRAF6, ESR1, PDLIM7, SUMO1,
BARX1, AAK1, NKX2-1, HOXA5, BMP4, SFTPD, CSNK1G2, TP73, PLEKHA1, COL1A1, CYP1A1, SMAD2, STAT1, MYLK4, AKT1, YWHAE, DLX5, SOX2, MAP3K21, BMP8A, PITX1, NEDD4, NFKBIB, STEAP2, EPAS1,
OPTN, CCND1, CSNK2A1, SHH, GDF10, RUNX1T1, CD27, LEF1, LCK, GBF1, FGFR4, NPR2, ACVR2A, PTGES3, MAPK8, PCSK5, NLRP3, DNM2, EPHA6, NOTCH1, SOCS3, BMP3, ERBB2, CHRD, MAPK1,
PIK3R1, TGFB3, PRKCI, ALX1, CD276, KDR, SCYL1, SIRT1, NKX2-6, CAMKV, TXK, APOA5, GLI3, DAPK1, NTRK3, OSBPL5, PRKCZ, UHMK1, YWHAH, LIF, ZAP70, CNST, ACVR1B, AMELX, AP2A1,
TXN, COQ8A, PDPK1, ALX4, G3BP2, TRAF2, NF1, EMD, ABL1, KAZALD1, NLRP12, PSKH1, ANKK1, BBS7, EP300, TAFAZZIN, NKX2-2, FOXL1, BCOR, BMP1, APC, LYN, OTOR, SYK, WWP2,
CSK, MMP14, NODAL, MYC, VAX1, GATA6, PTK2, MXI1, SKI, NFKBIA, MAN1A2, CDK2, KLF10, IRAK3, INS, PTK6, STAT3, HOXA11, NELL1, BMPR1A, AKAP1, CDKN2A, BMP2, COBL, TEC,
FOXP3, GRK5, CD2AP, HES1, NDFIP2, SMAD3, MAST4, PXK, AXL, NRBP1, DLX2, LATS1, EPHA10, PLK4, GRK2, KRT18, ADRB2, HCK, MAPK4, CCNB1, FGFR1, LIMK1, ESX1, RARG, SH2B3,
RAF1, GLI1, CDK6, TRAF4, ANKH, TONSL, JAK2, TGFBR1, MAP3K10, MAPK8IP3, SFN, PAX7, FES, COL2A1, BPNT2, OSR2, CRYAA, CYTL1, FN1, RXRA, TP63, RYK, HOXD3, AXIN2, FGFR3,
MYLK2, PLA2G4A, PNCK, NKX2-8, APOA1, CEBPA, PRRX1, ERN2, CRYAB, EPHA8, NTRK1, CHD7, ARRB1, FGF23, SP1, CYLD, IGF1, ACVR1, THRA, TFAP2A, SPP1, GSK3B, NIPBL, JAK1, LRRK1,
IL10, FYN, FER, GRB2, GFRA4, RAB9B, CIDEA, FLNA, SRMS, ASPN, NPPC, TGFBR2, BRAF, GLI2, YWHAZ, ALK, BMPR1B, YWHAB, DIPK1A, COL9A1, LAMA5, GATA4, GNAS, GRK1, CTNNB1,
ZFPM2, MIXL1, MYLK3, MEN1, RPS6KB1, TNS3, PTK2B, SH3D19, STAT5A, SUFU, TCF7L2, CIT, CLCN2, MDFI, DRD4, BTK, BARX2, MDM2, IGF1R, BCL3, SRC, TGFB1, BARD1, LRRK2, MSX1,
HOXD11, ASPH, WNT9A, FOXF2, FOXA1, IRAK4, STAT5B, FOXF1, CCND3, PSKH2, NDFIP1, ITK, PKIG, NPR1, EPB41L5, AKT2, CTNNBIP1, LMTK3, CDKL2, NKX2-3, OSR1, PDGFRB, ERBB3, HOXB3, AHSG,
DAG1, TCF21, ABL2, PRKD1, NR1H4, HDAC4, FOXE1, PRKCA, RPS6KA3, ACVR2B, NFKB1, ERRFI1, GOPC, MATK, ADAMTS2, CDH1, GSK3A, GAS1, PIM3, BLZF1, DRD2, MAP2K7, ROR2, CCN2, FGF18,
INHBA, CFTR, ERBB4, CDK1, NFKBIE, BCL2, DIPK1B, PDGFRA, MAP3K20, POMK, HIPK4, KHDRBS1, COL3A1, INSR, MEF2D, ESRRA, PKIA, ENAM, BMP6, MUSK, GHR, FGFR2, CAMK2A, GDF5, RPS6KC1,
PTGS2, PRKCQ, RIPK2, SOX9, OXT, NKD2

Kinase: PKDCC (protein kinase domain containing, cytoplasmic)
